Curated Gene Ontology annotations of one organism
Evidence codes: ISS sequence or structural similarity

mesenchyme migration (biological process, GO:0090131)
- Q9W5Z6 (Skeletal alpha-actin type-2): involved in, ISS

positive regulation of gene expression (biological process, GO:0010628)
- Q9W5Z6: involved in, ISS (has input UniProtKB:E1C3A6)

cell body (cellular component, GO:0044297)
- Q9W5Z6: located in, ISS (part of mesenchymal stem cell)

cytoplasm (cellular component, GO:0005737)
- Q9W5Z6: located in, ISS (part of mesenchymal stem cell)

filopodium (cellular component, GO:0030175)
- Q9W5Z6: located in, ISS (part of mesenchymal stem cell)

lamellipodium (cellular component, GO:0030027)
- Q9W5Z6: located in, ISS (part of mesenchymal stem cell)

Organism: Coryphaenoides cinereus
